Organism: Homo sapiens
Source: Harmonizome dataset Klijn et al., Nat. Biotechnol., 2015 Cell Line Gene Expression Profiles
Set type: cell line
Association: gene-cell line associations by differential expression of gene across cell lines
Measurement: gene expression by RNA-seq

High expression (1133):
CEP112, HTR7P1, ARL4A, FTO-IT1, APEX1, GNAI1, M1AP, NUP35, PCM1, RARB, IFIH1, PBDC1, HEBP1, TNFRSF19, SRSF7, SLC38A6, ETAA1, TIGD1, METTL3, SUPT16H, EMP1, SPAG7, NLGN3, ATXN2, CYB5B,
PARP2, RPGRIP1L, CAND2, IWS1, SKIDA1, RAB34, ROCK1, RSU1, LLPH, TIMCC, TTC5, NONO, PHF23, CHD8, WDR75, SACS, FTO, SLIRP, ZNF25, MED6, MICA, HNRNPC, MYL12B, MIR1915HG, VMP1,
ST6GALNAC6, METTL13, ACOT2, TCEAL4, CPT1C, NAB2, PTRH2, GLI1, MEIS1, ERH, FAM171B, HOXC6, PIGC, MFAP2, TTC21B, ARMCX5, TTC3P1, ANKRD24, EPOP, ZNF771, PSMB1, NUDT5, GSTA4, PRKCH, TRMT5,
PWP1, GTF2H5, METTL17, TOX4, LAS1L, RRP7A, MSX1, PNMA1, GTPBP4, CHST7, TNNC1, COPRS, OXR1, CCT7, RARG, GSTZ1, CA11, HSD17B14, MTUS1, MEIS3, C12orf43, MAMSTR, SRSF3, AHSA1, GSPT2,
ACOT1, RNFT1, NAV3, SEC61A2, SIX5, DIABLO, ARMCX5-GPRASP2, RPP38-DT, ZNF18, COX20, METTL8, CHCHD5, NDUFA12, ZNF608, CACNA1G, SRSF9, VASH1, KRAS, NBDY, ERCC3, HSD17B10, CCDC102A, RBMX2, AXIN2, CRY1,
GPRASP2, GPRASP3, SLC17A7, ZNF219, ZNF32, COBLL1, PIANP, SNRNP40, SCARNA13, COX16, PDE5A, DHX57, SYNJ2BP-COX16, PSMB6, WDSUB1, CDCA4, SNURF, SNRPN, MAP3K12, REEP2, GPKOW, USP27X, HEATR3, ZNF410, PFDN5,
SLF1, TARBP2, TSC22D2, IDI2, SNRPC, GINS1, SNRPA, ATP6V1E2, ERAL1, CDC123, IRF2BPL, NDUFB1, OLFM2, FANCC, PTPN21, TOMM5, NEIL2, MCM9, ATIC, PAM, DDX24, UBTF, METAP2, CCT4, FSAF1,
C8orf58, MMP11, NR2F1, ANGEL1, NUDT14, ZC3H14, APEX2, COPS7B, METTL16, ZCCHC3, SARNP, PIP4P1, ATP5MJ, CAMK1, TSR2, SUMO1, IMMT, PTRHD1, NUTF2, RARS2, KIAA0825, MT-TE, MRPL9, SNW1, GLT8D2,
FAM234B, FGD1, ANAPC7, DGUOK, AMDHD1, TEAD4, PRPSAP2, EIF2B2, SMIM8, SHBG, GTF2E2, NANP, KCTD11, TMPO, SIX1, NME4, SNRPF, PPIL4, ZNF280C, GPR162, UQCC2, DACT3, C17orf100, RRP7BP, EGR1,
MEIS2, MTHFD1, ABI2, ETFRF1, COL5A2, TEX10, ZNF503, MAP7D3, TOGARAM2, CCAR2, PFAS, FUT2BP, PIP5K1A, HDAC2, KRABD4, PFN1, LAMA2, BCYRN1, UBQLN2, EIF2B4, RBM19, CISD1, LOC100289511, CPSF2, TRUB2,
RBM3, SSB, PDE4A, PINX1, INTS9, NIPSNAP1, ALDH7A1, SH3BGR, LOC100630918, RMDN2, DHX37, SNRPG, OSGEP, SV2A, ZNF207, SMARCA1, CNTLN, BEX3, VWA8, FAM151B, DDX23, CMTM3, SPAG17, CIAPIN1, KIF4A,
GTF3C6, WRAP53, USP11, RBM17, PSMD14, RBM10, ISCA2, LOC643770, GART, TUBD1, USP53, RTL8A, TAF11, DTYMK, DOLK, EFNA5, NOL11, EFNB3, PGAM5, RNASEK-C17orf49, GLOD4, ZC3H15, EFTUD2, ANKRD34A, LOC90784,
NOP10, RABEPK, RPP38, CMTR2, CDK4, CNPY3, MRPS21, ARB2A, RBM20, TMEM177, RPL38, GPHN, TIMM23, HDDC2, PIMREG, LTV1, PSMB3, MATK, SDHAF4, RAB2B, MRPS9, RASL10B, FUS, SIRT4, GLIDR,
EIF4E2, TBX21, OSR2, ZC3H12B, TMEM51-AS1, SRSF5, STX8, NR4A2, DENND6A, UTP18, MAD2L1, FGF11, C20orf96, SERTAD1, C1QL4, DNM3, ZNF876P, GPRASP1, CRSP8P, RRP36, SF3B3, MPP2, RPL31, SAMD1, ANXA1,
GNL1, RPL36A-HNRNPH2, ISYNA1, SUGCT, DDX28, PWP2, DNAJB5, WDR3, ALKBH1, C12orf57, MTPAP, FOCAD, OTUD5, CDC5L, ILF2, MT-TT, TRDMT1, LSM2, DVL2, TIA1, CPED1, MCM3AP-AS1, MRPS7, MOAP1, FIG4,
TMEM88, MCM3AP, DUSP6, BMPR2, DLST, DRC1, DDX39B, RNASEK, SUCO, CCT2, BCL7C, NIF3L1, EXOSC2, TAF9B, GLO1, MAGED1, LOC100287808, SNHG10, CEP78, GASK1B, DDX31, RPAIN, PELP1, LOC645513, CC2D2A,
PNO1, RGS2, ZNF239, RBMX, ATP6V1G2-DDX39B, TMEM117, TTL, TP53, RRAS, RRP1, LOC100507554, NUP107, HNRNPL, DNAJC7, TLCD3A, CHURC1, SPATS2, FXN, CCDC171, PHF13, FBXO10, NME1, PSMD4, DDX19A, STAT4,
TTLL5, HNRNPH2, RPL41, VPS72, MACROH2A2, PSMD11, BCKDHB, IRX5, XRCC5, NRBP1, DGKH, KDM4D, STX18, NUP93, QTMAN, MYO1C, CIMIP2B, AAAS, CBX1, NOL10, NKRF, MEIOB, NUP85, SUOX, USP27X-DT,
MTRES1, SIRAL1, FOXO3B, COQ8B, TTC27, MTA3, RAN, IFT43, ZNF605, BMS1, COLGALT2, TFCP2, RWDD2A, RPGRIP1, ATAT1, NDRG2, PACC1, ALYREF, USP39, USP6, ZNF674-AS1, DESI2, IST1, SLC61A1, MRPS5,
MRPL10, HNRNPH3, SLC25A5-AS1, LOC643072, SLC25A5, GEMIN4, SF3B5, DMAC1, TGIF1, HOXA5, ATRAID, MLLT10, MYOM1, AKTIP, RPS6KB1, RRP15, SLC8A2, EIF2S1, LOC389831, RNF135, THADA, PTMS, MRPL35, NDUFAF4, LOC100506124,
UTP20, NEK9, RNF25, COX7A2, DOCK1, ZNF799, TBCE, PPP1R8, DUS2, RND2, SRR, MAP4K3, DDX19B, MID1, CCDC121, COX7B, B9D1, MRPL27, FAM171A2, CUL3, RPIA, G6PC3, PAPOLA, STXBP4, HOXB3,
TP53I3, SNORD68, SLC26A10P, ANKFY1, MYG1, TXNDC17, CNN2, STAC2, POLR2D, DYNLL1, C1QBP, ADCK1, C1orf198, PDSS2, SPECC1L, SF3B6, U2AF1, SLC25A3, MSH2, SEPHS1, MIR762, LYSET, SMARCD3, ZXDA, PLS3,
CHTOP, LDAH, POLR2C, OAZ3, IFI27L2, STK11IP, ERG28, CNOT9, DNAL1, NKAIN1, ZNF286A, MRM3, KIFC1, PSMD1, HNRNPU, COPS3, HYAL2, NAXE, GCSH, CCNK, BATF3, PCGF2, ARHGEF40, OGG1, RDH11,
APPBP2, GCFC2, CCT3, EVA1B, LUC7L, GATC, LRRC49, HSD17B1, SPACA9, MIPEP, BCCIP, VTA1, VRK1, SOX12, RABEP1, YAF2, PSMD3, NPM3, CHRNA3, PTCH1, FLCN, LOC649330, GALNS, ORC3, ADAM11,
CEBPZ, NDUFA6, RPA2, PLPPR3, ZNF26, HDGFL2, THBS3, DNAJC8, VCF2, LSM7, PDZD11, MT-TP, LINC01816, PRPF3, RPF2, KCNN1, SEPTIN2, SRD5A3, SNRPB, NKAP, GIT1, HNRNPCL1, SPIN2A, MANEA, RTN4IP1,
NXT1, EMG1, CSTF2, SYT11, PDE4D, GRIN3A, CINP, CCDC77, MTG1, RAB11B, SMU1, PEMT, EEF2KMT, UBE3D, EXOSC3, ZNF624, TRAF3, ARMC2, SAMD15, ERCC6L, MRM1, CHURC1-FNTB, KREMEN2, MTFR2, EIF5A,
SSR2, NETO2, POMT2, GEMIN6, PCBP1, SLIRP-OT1, EIF5B, UTP14A, HFE, RNASEH1-DT, SETMAR, HAUS8, CFAP20, RPL6, PTGES3, ABCB7, LATS2, SMO, ZNF670-ZNF695, PIERCE1, FAM168B, MTA1, POLR3F, PPP3R1, OSGEPL1,
FOXN3-AS1, KATNA1, NT5C3B, SART3, PDCL3, LGMN, DDX55, SPAST, SIVA1, ECD, LINC00641, DENR, ARRB2, LOC554249, MIR497HG, PPIH, COQ6, VASH2, TLE1, DONSON, FKBP1B, MCM10, ZNF362, PRIM2, SNX27,
MASTL, APLP1, JAM3, NDUFA10, SPATA2L, LOC100506286, TOPORS, VIPAS39, EXTL2, WDR12, CSNK2A1, STX10, NDUFS5, PIP4K2B, WASHC2C, CHN1, WTIP, HEY1, DCAKD, COMMD1, ACP1, GINS3, CSRP2, NAA38, CIPC,
SNORA68, CHTF8, RHBDL3, MSL1, DNMT3A, RPP25L, PPIL1, UBE2T, ABRACL, PRR3, CENPO, AMMECR1L, ASNSD1, SORBS3, WLS, KHDRBS1, MITF, MAD2L1BP, ZC3H18, MRPS23, EPC1, HDAC8, MCM6, TMEM253, PSMD7,
ECHDC1, HADHB, ZIC2, CMC4, NLGN2, SFT2D1, WDR43, BBLN, CCDC74A, MARK3, BRD3OS, TIMM8A, ELK1, PNMA2, TERF2, PLK2, ACACB, POLR2A, MRPL39, SUZ12, DNAJA2, PKNOX1, MAK16, NOP58, NFAT5,
ZMYM3, CHMP7, PLEKHG2, TBX1, HNRNPK, MT-ND6, TWSG1, RPL23, XRN2, GLDC, FLJ41757, MATR3, ARHGEF9, RPA1, C1GALT1C1, NIP7, NBEA, TCP1, DNAI7, TUBG1, TBCC, ZC3HC1, BACC1, STRADA, CCDC25,
UBE2G1, ZBTB9, RNF8, CFAP418, PROX2, SLC4A1AP, BBS10, POLR1C, MIR616, HNRNPLL, RAB23, DNAJA1, ZP3, NENF, UPF2, ALG13, PRPF4, SELENOH, H2BC13, ILKAP, POC1B, CCNB1IP1, FGD5, SNX11, CCDC59,
TSN, DCTN2, SENP3-EIF4A1, PRPS1, ANKRD28, PRG4, PCBP2, FBXO15, ATP6V0E2-AS1, NCBP1, ELAVL1, ZNF638, VTI1B, MT-TL1, NDUFB11, MDK, NSDHL, LRP4, GCA, METTL25, TIMM17B, TRPS1, CAMKK2, ANKRD13B, DRG2,
BYSL, DAXX, NISCH, IFT88, RILPL1, VCP, NASP, PTCD3, ATP6V1C2, FBXO31, SMARCE1, EIF4A1, ING5, SDF2, CCDC181, TRA2A, EIF4A3, PTGR2, RBM25, EEF1G, PQBP1, B4GALNT1, THOC6, ENKUR, COG8,
ORC6, PSMB5, FMR1, ACAT2, PSIP1, CCT8, HEATR6, RPS15, SSPN, RPS10-NUDT3, VSIG10L, MELK, NCAPH, EXD2, MRPL51, BGLAP, KLF10, MTCL3, CTDNEP1, RPL23A, LOC100287015, MED31, STOML2, TRIM65, JPH3,
SPATC1L, WTAP, TMEM242, LOC100128288, KIF4B, HIC1, ANG, CLTA, SNORA67, PUS1, FKBP3, FGF7P3, KLF16, VWCE, TCF4, TIMM22, CCDC106, TFPI, FAAP24, LOC100507462, GPN3, LOC100507346, LOC100505942, RHNO1, SRBD1,
LINC01465, AGPAT5, HS1BP3, RPS10, MEIG1, MAGOH, MIR2277, RCOR2, RNASE4, MRPL50, HMGN1, DNAH10, PAFAH1B3, TUBGCP5, MTMR9, ATL2, YME1L1, DYRK4, MAPT, TRIM27, PSMB7, CPSF3, DPH1, SYNCRIP, DUSP19,
ATP5PF, GPR3, PLXDC1, BLOC1S4, TLCD3B, C6orf120, RPL23P8, SLC25A14, AIFM1, ERCC1, SLC2A4, HNRNPA3, FTSJ3, MARCKS, BLOC1S1, RPL27, POP5, GSTO2, CHD5, SPC25, PSMD9, CYBRD1, LOC730098, WDR89, XPO5,
POLR1F, RNGTT, ZSWIM7, PAFAH1B1, TNFRSF10D, PRRT1, VBP1, ABHD13, ADM, FANCG, DKC1, SF3B4, ARLN, C16orf46, TCEAL1, RNF2, COMMD4, JPT1, E2F6, GLIPR2, WDR59, MAGED2, SH3BGRL, RTBDN, GNPDA1,
MGARP, POLR3D, PTENP1, CENPQ, PRR19, R3HDM1, NUP88, ZNF217, PDRG1, POMGNT2, MRPL44, SLC35G1, UBA1, GXYLT1, CBS, FBXO11, DHX30, HAUS7, FLJ13224, CERS5, RPL23AP53, S1PR5, NFATC4, PRORSD1P, HPF1,
ESCO2, NUP37, TAF7, SMARCD1, GSTM2, LIN52, LRP4-AS1, ZNF732, TLE6, NFU1, MARCHF7, ZNG1E, SRF, SYP, REV1, MYL12A, PSD, HSPA14, CSRNP2, CNNM3-DT, PDE6B, ZMYND11, WNT10B, DTD1, CHRNB2,
TMEM150C, FARSB, MIR4737, YLPM1, CZIB, YARS2, SPOP, TBC1D32, MDH1B, METTL5, PPP2R5D, TENT5A, TUBA1A, NDUFA1, ZNF404, H2AJ, TAF3, GTF2H4, NUDT1, RNU7-1, TDRKH, KIRREL2, H2AC12, FUNDC1, USP5,
LRRC28, PSMB4, TRMT2B, RUSC1-AS1, PUM3, LINC01144, LOC100505991, PDCD2, PRMT1, CUL7, ACOT13, NAA10, PHB1, DTX3, DSE, GABPA, GDI2, APC2, AREL1, FAM229B, CD164, DHRS4, PPP1R21, RFWD3, TNKS2-DT,
MRPL19, KPNB1, JDP2, PHYH, PRPF8, PDIA6, SMAP1, PHKA1, SLC6A16, TGFB2, PDZD4, TMEM18, TRAPPC13, FGFBP3, GBA1LP, ZNF391, NUDT7, KIF5A, GMNN, C17orf58, FAM32A, ANKRD9, NAE1, METTL21A, KLC1,
BORCS7-ASMT, TIMELESS, TOMM6, ENDOV, RPL26, UPF3B, NSA2, COL12A1

Low expression (466):
LOC100506538, STX16, MYH11, SLC9A8, C6orf52, STX16-NPEPL1, CUL9, SLX1A-SULT1A3, H3-5, SLC25A45, SMG1P5, HYAL1, FOXRED2, DTX2P1-UPK3BP1-PMS2P11, TMEM62, OSBPL2, ZNF619, CCT6A3P, PMS2P9, IZUMO4, NUDT16, TAS2R68P, ZNF296, MIR4426, SZT2,
FP6628, PPP3CA-DT, NKAPP1, VMAC, THEM4, SLC35B3, TRIM38, MIR1229, PPP1R2B, TMEM234, CCT6B, ALPK3, MIR4691, MAFK, TPCN1, ZSCAN12, SNORA63, NLK, SEC24C, EPS8L1, SAP30L-AS1, TRANK1, LOC100049716, LOC100505870, PPP3CA,
MALINC1, SSR1, KIAA0319L, GSAP, CREBRF, RICTOR, LINC01176, RAB26, GCNT7, FEM1C, TMED5, APOL6, EXOC8, CD2AP, ATP8B5P, WRNIP1, AGAP5, LINC02901, LOC439994, SYVN1, RPS6KB2, PHC3, SP100, MAP3K11, MAP3K1,
LINC00926, CPTP, GLMP, ZNF22-AS1, RUNX1, HYI, SNRNP48, CIDEB, TAB3, SNORA4, DCAF13P3, TMEM184A, ZSCAN16, ESYT2, CASP8, STPG3, OSBP, USP35, BLTP1, NUTM2A-AS1, FTH1P3, RANBP9, SPDYE1, MTG2, TMCO4,
NOL7, SNORD95, TENT5B, MIR647, MIR2110, CDH4, PPP1R36, TMEM14C, LINC02878, DDIT4, TAPBPL, BBS1, ATP13A3, SLC23A1, ARHGAP26, FLACC1, TMSB4X, NDE1, UCKL1, LOC100506499, ANKEF1, LINC01134, PYROXD2, LMBRD2, SAMD10,
PIK3CB, PPIP5K1, YPEL3, RIPOR3, ISG20, PNLDC1, PCGF5, LYST, LCOR, SMG1P1, DPP7, SDHAP1, FAM241A, VCPIP1, GADD45A, EOLA2-DT, MCUR1, SMG5, GPAT3, PDPK1, RNF141, FRK, MBP, ABCA5, ABCA12,
DNAJC5, STPG4, ZNRF2, TRIM56, RNF19A, OSBPL10, NHLRC2, SLC2A1, GCNA, ADIRF-AS1, NR1D2, RREB1, CCDC9B, GBP3, TMEM161B, EGLN3, SNORD63, SHOC2, RTL10, PWWP2A, HERC3, SLC33A1, CANX, STK17A, SNORD97,
TMCC3, LRP8, LRRC17, VAMP5, ARRDC3-AS1, CHRNA10, CDYL, DNAJC21, DCDC2B, SNHG28, CD27, TXNIP, SMARCA4, CASP4, NCEH1, ATG2A, NOP9, OAS1, ADHFE1, TMEM101, GNG13, ZMIZ2, LRRC69, ZNF526, TRAPPC14,
NAV2, LOC100506746, SP140L, PCP2, GOLGB1, PPM1H, ZEB1-AS1, DNAJB9, DKFZP586I1420, ZNF789, JAZF1, CXCR5, GBP2, MAST4, PTPRE, SPATA2, MGST2, ERCC6, CYP3A7, LOC100133331, MYH7B, PNPLA8, LOC100133091, BLOC1S5, SPATS2L,
SLC22A23, MIR4639, RIOK3, CAGE1, CD27-AS1, FGD4, CRADD, PHEX, ATP2B4, HEXA-AS1, FCHSD1, RALGPS2, RAB6A, PIGA, FRRS1, CFAP43, PPFIA1, GALNT7, CDCP2, HECTD3, SUN2, SAMD12, MARCHF6, HYCC2, RNF31,
NFXL1, FARS2, SMARCA2, GBP1, SETD7, LGR4, TTF2, NUP153, IL12RB2, PANK3, SMIM5, CFAP119, PNPLA2, SMPD5, TP53INP1, NIPAL3, MPL, PISD, MIR4754, ICAM3, MRNIP, ACVR1C, TMEM14B, IGIP, TAX1BP1,
ATXN7, AGFG2, RPS6KA3, LINC00652, FAM53A, GSDMD, PSENEN, BLCAP, PVRIG, BTBD19, ATP6V1A, ARRDC3, HEMK1, PPCS, LOC100268168, LOC100289098, ATG3, LTBR, TNS3, NGEF, SERINC3, LRCH4, ABCC2, DPM1, SLC5A10,
UBA7, JARID2, FBXO32, MGAT4B, FAAH, CKMT2, SH3GLB1, S100A6, TXNDC11, TTLL11, BBX, IGF1R, LYSMD3, CD47, TOB2P1, HECA, MIOS, TCAF2, SNORA5C, ZNFX1, SACK1G, POU2F1, PCSK7, PLEKHM1P1, SLC35A3,
ECE1, CLK1, NFATC2, RAB42, NHS, LOC100288778, SNORD88C, ARFGEF2, HIVEP1, RNF114, PSMG4, TUBA8, NABP1, PTPN1, ELFN2, BMAL1, MST1, MBNL2, ZMIZ1, LCA5L, JMJD8, NMI, GPN2, LOC728323, RNF111,
CYB561, MTDH, KDM2A, GOLGA6L5P, LRATD2, S100A3, SYNE4, S100A2, CMPK1, GCC1, BAD, LGALS9, SULT1A3, OSER1, NLRP1, TEKTIP1, CIMAP1B, LOC220729, PLK3, ALDH3B1, RFESD, SNX31, ASL, LMBRD1, LOC100129046,
MIR4658, EEF1E1-BLOC1S5, JAG1, IL20RB, ACTR3C, CRYBG1, IFT46, NR3C2, UCKL1-AS1, SEC16B, LGALS3BP, ZNF710, SLC35E1, MYH16, KANK1, AFF1, ETV7, DCTPP1, KRT18, ANKRD13C, C19orf38, SDCBP2, PURA, ACOT8, ARFRP1,
AFTPH, MAP3K5, MYLIP, CHTF18, FBXL18, ERGIC1, ATOSA, RAP2A, LDHAL6A, PAGR1, ANKRD65, ANKRD10, ITPRID2, RBAK-RBAKDN, IKZF5, MPZL3, C3orf52, CCDC186, LINC03040, GCNT2, DIAPH1, ANKRD12, MX1, CYB561D1, LACC1,
SLC12A8, C1orf226, SEMA4A, CAPN12, SLC39A8, MAPK13, TTC14, NPEPL1, CYP1A1, MET, PDE2A, CCDC148, BMS1P4, TPPP, SOS2, SVIL, C22orf23, GHDC, LOC100507131, FBXO6, VDR, MGLL, DEDD2, HTATSF1P2, SNORA5B,
GMPPB, OAZ1, ZNF324, TAGLN2, PTPRM, MTF1, GALR2, FHDC1, SPSB3, ZNF587, LOC171391, SPAG1, NOMO1, NEAT1, XRN1, RNF144B

Gene set: TOV-112D
TOV-112D is a human epithelial cell line initiated in October of 1992 from a patient with early onset ovarian cancer. The patient was of French-Canadian descent with an unknown family history of ovarian cancer. (Experimental Factor Ontology, EFO_0005263)
